# glutamate-cysteine ligase activity

Organism: Pseudomonas aeruginosa PAO1
Source: Gene Ontology annotations
Aspect: molecular function
Evidence codes: IBA biological aspect of ancestor; IEA electronic annotation

Catalysis of the reaction: L-cysteine + L-glutamate + ATP = L-gamma-glutamyl-L-cysteine + ADP + 2 H+ + phosphate.

Genes annotated directly (2):
- gshA (glutamate--cysteine ligase): enables, IEA; IBA
- PA2181 (glutamate--cysteine ligase): enables, IEA

Identifier: GO:0004357
Parent terms: is a acid-amino acid ligase activity
